Gene list: GOBP_NUCLEOSIDE_DIPHOSPHATE_METABOLIC_PROCESS
Species: Homo sapiens
Database: MSigDB 2026.2.Hs, GO biological process
Description: nucleoside diphosphate metabolic process
Exact source: GO:0009132

Members (120):
PPARA, SLC4A4, AK1, CASK, PFKM, NUDT5, ZBTB20, JMJD8, CARD11, NUDT18, BPGM, NUPR1, PGM1, FOXK2, NT5E, PGAM2, MAGI3, HIF1A, PRKAG1, MTOR, PRKAG3, PFKL, AK5, ENTPD7, HK1,
GCKR, PSEN1, GUK1, SLC2A6, MPP1, PGAM1, ENTPD3, INSR, ENO2, NCOR1, MLXIPL, ENTPD5, DLG1, CAD, DHODH, PFKP, ENTPD6, EIF6, UCP2, SRC, ENO3, AK9, CBFA2T3, PFKFB4, DTYMK,
AMPD3, PGAM4, PFKFB1, ALDOB, EP300, RRM2, PRKAA2, ARNT, APP, PRXL2C, GCK, ENTPD8, ENTPD4, ADPGK, ALDOC, PRKACA, PFKFB3, AK4, BAD, STING1, NME1, GAPDHS, TPI1, HK3, GAPDH,
PFKFB2, ACTN3, PRKAG2, GPI, LDHA, ARL2, ALDOA, PGK2, FOXK1, IGF1, ENTPD2, TRIM63, TJP2, TIGAR, HDAC4, ENO4, FLCN, ENTPD1, PKM, ZBTB7A, P2RX7, GIT1, MLST8, PKLR, OGT,
AK2, SIRT6, UMPS, RPTOR, ENO1, PRKAA1, HK2, HKDC1, PPP2CA, CMPK1, FBP1, INS, RRM2B, UCHL1, IFNG, RRM1, PGK1, DLG2, CMPK2, AK3
